Organism: Homo sapiens
Source: Harmonizome dataset GeneRIF Biological Term Annotations
Set type: biological term
Association: gene-biological term associations from literature-supported statements describing functions of genes
Measurement: association by literature curation

Genes (642):
ABCC2, ABCC4, ACACB, ACP5, ADAM17, ADAM23, ADAMTS13, ADH1B, ADIPOQ, ADORA1, ADORA2A, ADRA1A, ADRA1B, ADRA1D, AGER, AGO2, AGT, AGTR1, AGTR2, AGTRAP, AHR, AHSP, AKT1, AKT2, ALAS2,
ALB, ALK, ALPI, ANAPC7, ANG, ANKRD1, ANO5, ANXA10, APC, APOA1, APOA2, APOA4, APOE, APOM, APP, AR, ASGR1, ASGR2, ASS1, ATP12A, ATP1A1, ATP6V0B, ATP6V1C1, AURKA, AURKB,
BAD, BAX, BCL11A, BCL2, BDNF, BIK, BMP7, BRAF, BRCA1, BSG, C3AR1, C5AR1, CADM4, CALR, CAPN1, CASP4, CASP7, CASR, CAST, CBL, CCKBR, CCL2, CCL5, CCN2, CD1A,
CD28, CD3D, CD3E, CD40, CD70, CD80, CD86, CDC27, CDC42, CDH1, CDK6, CDK9, CDKN1A, CDKN2A, CEACAM1, CEBPA, CEBPB, CENPE, CEP152, CEP250, CEP57, CEP63, CEP68, CFAP69, CFL1,
CGB5, CHCHD4, CHGB, CHI3L1, CHN2, CHRNA7, CHUK, CIITA, CIP2A, CKAP5, CLCN5, CMIP, CNBP, CNR1, CNR2, CNTLN, COL11A1, COL11A2, COL17A1, COL18A1, COL1A1, COL1A2, COL2A1, COL3A1, COL4A5,
COL4A6, COMMD5, COMP, COPG1, CPSF6, CPT2, CRCP, CREB1, CRP, CRYAB, CSF1, CSF1R, CSNK2A1, CST3, CTCF, CTLA4, CTSL, CUBN, CXADR, CXCL11, CXCL8, CXCR1, CXCR3, CYBB, CYGB,
CYP19A1, CYP1A1, CYP1A2, CYP24A1, CYP27B1, CYP2B6, CYP2C9, CYP2J2, CYP3A4, CYP3A5, CYP4F2, DAB2, DDC, DEFB1, DEFB107A, DEFB108C, DEFB4A, DEK, DES, DHX32, DISC1, DLX3, DMD, DNAJC10, DNMT1,
DOK1, DOK7, DRD1, DRD3, DRD5, DSG1, DSG3, DSPP, DUOX1, EDN1, EGFR, EGLN2, EGR1, EHHADH, ELK1, EPAS1, EPHX2, EPOR, ERBB2, ERG, ERVW-1, ESR1, ETF1, ETS1, ETS2,
F10, F2, F2RL1, F5, FABP7, FANCC, FAS, FASN, FGA, FGB, FGF2, FGF23, FGG, FKBP1B, FMR1, FN1, FOLR1, FOS, FOXA1, FOXF1, FOXO3, FOXP3, FURIN, FUT2, FXYD2,
FYN, GABPA, GATA1, GCG, GCGR, GDF5, GFER, GH1, GHR, GIPR, GJA1, GJC2, GNAQ, GNE, GREB1, GRIA2, GRIK2, GRK4, GSTA1, GSTA2, GSTP1, GTF2H4, GZF1, H19, H2AX,
HAMP, HAS2, HAVCR1, HBA1, HBB, HBE1, HBG1, HCRTR2, HDAC1, HDAC3, HDAC4, HGF, HIF1A, HMGB1, HMOX1, HNF1A, HNF4A, HPSE, HRAS, HSD11B1, HSD17B1, HSD17B7, HSPA5, HSPG2, HTRA1,
HUS1, IBSP, ICAM1, ID2, IFNB1, IFNG, IFNL3, IGF1, IGF2, IGF2R, IGK, IGKC, IL10, IL11, IL13, IL15, IL17A, IL18BP, IL1A, IL1B, IL2, IL21, IL27, IL2RB, IL4,
IL6, IL6ST, ILK, INS, INSM1, INSR, IRAK1, IRF9, IRS2, ITGA2B, ITGB1, ITGB2, ITPA, JAG1, JAK1, JAK2, JUN, KCNA10, KCNH2, KCNJ10, KCNK12, KCNK13, KCTD10, KDR, KHK,
KISS1, KIT, KL, KLF4, KLF6, KLRD1, KRAS, LAT, LAT2, LCK, LCN2, LEF1, LEP, LGALS1, LRAT, LRP5, LRPAP1, MAF, MAP3K7, MAPK1, MAPK14, MAPK3, MAPK8, MAPT, MAS1,
MC1R, MC2R, MC4R, MCHR1, MEPE, MFN2, MGARP, MGMT, MIF, MIR155, MIR192, MLH1, MMP1, MMP13, MMP9, MPO, MT3, MTDH, MTHFR, MUC2, MUC5AC, MUC6, MX1, MYC, MYCN,
MYH6, MYH7, MYOT, NCOA3, NDE1, NEDD9, NEK2, NES, NEUROD1, NF1, NFAT5, NFKB1, NFYA, NFYB, NGB, NGF, NGFR, NHERF1, NHERF2, NKX2-1, NKX3-1, NOD2, NOG, NOS2, NOS3,
NOTCH2, NOTCH4, NOX1, NOX4, NPHS1, NPR2, NPY, NPY2R, NQO1, NR1H3, NR1H4, NR1I2, NR1I3, NR2E3, NR5A1, OCA2, OLR1, ONECUT2, OPA1, OPRM1, OSM, P2RX2, P2RX7, PAG1, PAX6,
PCAT4, PCBP3, PCSK9, PDZK1, PF4, PGR, PHLDA1, PIGR, PIK3CG, PIK3R1, PITX1, PITX2, PLAU, PLP1, POMC, PON1, POR, POU1F1, POU2F1, POU5F1, PPARA, PPARG, PPL, PPP2R1A, PPP2R2D,
PRKACA, PRKD1, PRKG1, PROS1, PROX1, PSCA, PSEN1, PSEN2, PSTPIP1, PTBP2, PTCH1, PTEN, PTGES, PTGS2, PTH, PTPN22, PTPRC, RAD1, RAD9A, RAPGEF3, RAPGEF4, RBBP8, RELA, REN, RET,
RFX1, RFX2, RGCC, RHD, RHOA, RND3, RNF128, ROBO4, RPGR, RUNX3, RXRA, RYR2, SALL4, SCN5A, SEL1L, SELE, SERPINA5, SERPINE1, SETX, SFRP4, SFTPB, SFTPC, SGK1, SHBG, SHOX,
SIM1, SIN3A, SIRT1, SLC13A2, SLC13A3, SLC22A1, SLC22A11, SLC22A12, SLC22A2, SLC22A3, SLC22A4, SLC22A5, SLC22A6, SLC22A7, SLC22A8, SLC22A9, SLC23A2, SLC25A1, SLC25A20, SLC26A3, SLC28A3, SLC29A1, SLC29A2, SLC2A2, SLC2A9,
SLC3A1, SLC4A1, SLC4A4, SLC5A12, SLC5A8, SLC6A3, SLC6A8, SLC7A10, SLC7A9, SLC9A2, SLC9A3, SLC9A7, SMAD3, SMAD7, SMARCA1, SMARCB1, SMN1, SMTNL1, SNAI1, SNCA, SOD2, SOX9, SP1, SP3, SP4,
SP7, SPAM1, SPHK1, SPRY1, SPRY4, SQSTM1, SRC, SREBF1, SREBF2, SRF, SRSF1, SRY, ST6GALNAC6, STAMBP, STARD5, STAT1, STAT3, STAT6, STX16, STXBP2, SULT1E1, SYVN1, TAC1, TACC3, TARBP2,
TBX20, TERF2, TERF2IP, TERT, TESC, TFAP2A, TFAP2C, TFG, TFPI, TGFB1, TGFB3, TGFBR3, TH, THPO, TICAM1, TIMP1, TIMP3, TJP1, TK2, TLR2, TLR4, TLR5, TMSB10, TNC, TNF,
TNFAIP6, TNFRSF10A, TNFRSF11B, TNIP1, TOP1, TP53, TP53BP1, TP73, TRIM63, TRPV5, TSLP, TTN, TTR, TWIST1, TXN2, TYMS, UBE2I, UCP3, UGT1A1, UGT1A9, UNC5B, UPK1B, USF1, UTP3, VAPB,
VCP, VEGFA, VIL1, VIP, VIPR1, VWF, XBP1, YBX1, YES1, YY1, ZAP70, ZBTB48, ZBTB5, ZFYVE9, ZMYND11, ZNF24, ZNF274

Gene set: proximal
Proximal is a geometric modifier describing the point at which an appendage joins the body or the point nearest to some point of origin, for example proximal tibia. (Experimental Factor Ontology, EFO_0001661)
